Drugs and their targets in the Therapeutic Target Database (DSigDB)
Organism: Homo sapiens

Pitavastatin: inhibitor of HMGCR; drug s of HMGCR
Rosuvastatin: inhibitor of HMGCR; drug s of HMGCR
Pitavastatin calcium: inhibitor of HMGCR
CHEMBL261622: inhibitor of HMGCR
CHEMBL258999: inhibitor of HMGCR
lovastatin: inhibitor of HMGCR; drug s of HMGCR
atorvastatin: inhibitor of HMGCR; drug s of HMGCR
CHEMBL482803: inhibitor of HMGCR
fluvastatin: inhibitor of HMGCR; drug s of HMGCR
CHEMBL482601: inhibitor of HMGCR
Rosuvastatin calcium: inhibitor of HMGCR
CHEMBL261621: inhibitor of HMGCR
(R)-mevalonate: inhibitor of HMGCR
Dithiothreitol: inhibitor of HMGCR, TYMS, PPIB
acetoacetyl-CoA: inhibitor of HMGCS2
12-PHENYLHEME: inhibitor of HMOX1
2-Phenylheme: inhibitor of HMOX1
Azalanstat: inhibitor of HMOX1
Stanate (TN): inhibitor of HMOX1; drug s of HMOX1
IRON-OCTAETHYLPORPHYRIN: inhibitor of HMOX1
AC1NUFJX: inhibitor of HMOX1
biliverdin: inhibitor of HMOX1
SureCN10247513: inhibitor of HMOX1
L-Norleucine: inhibitor of HNF1A
amodiaquine: inhibitor of HNMT; drug s of HNMT
4-(Dimethylamino)butyl carbamimidothioate: inhibitor of HNMT
diphenhydramine: antagonist of HRH1; drug s of HRH1; inhibitor of HNMT
2-[5-[amino(azaniumylidene)methyl]-2H-benzimidazol-1-ium-2-yl]phenolate: inhibitor of HPN
DNC010206: inhibitor of HPRT1
formycin b: inhibitor of HPRT1
7-Hydroxypyrazolo[4,3-d]pyrimidine: inhibitor of HPRT1
DNC010207: inhibitor of HPRT1
3H-PYRAZOLO[4,3-D]PYRIMIDIN-7-OL: inhibitor of HPRT1
DNC010208: inhibitor of HPRT1
9-Deazaguanine: inhibitor of HPRT1
5--MONOPHOSPHATE-9-BETA-D-RIBOFURANOSYL XANTHINE: inhibitor of HPRT1
PRPP: inhibitor of HPRT1
PI-88: inhibitor of HPSE; drug s of HPSE
terfenadine: antagonist of HRH1; drug s of HRH1
clemastine: antagonist of HRH1; drug s of HRH1
